Organism: Schizosaccharomyces pombe
Source: PomBase single-locus phenotype annotations

Genes whose perturbation gives this phenotype (7):
- ckk2 (calcium/calmodulin-dependent (CaMKK) protein kinase kinase Ckk2/Ppk34): ckk2delta (deletion, cell growth assay) PMID:25639242
- coq6 (monooxygenase Coq6): coq6delta (deletion, cell growth assay) PMID:25651869
- coq7 (ubiquinone biosynthesis protein Coq7): coq7delta (deletion, cell growth assay) PMID:25651869
- coq8 (protein kinase COQ8): coq8delta (deletion, cell growth assay) PMID:25651869
- pos5 (NADH kinase Pos5): pos5delta (deletion, cell growth assay) PMID:25651869
- ppk32 (serine/threonine protein kinase Ppk32): ppk32delta (deletion, cell growth assay) PMID:27191590
- tor2 (TORC1 serine/threonine protein kinase Tor2): tor2-S1837E (amino_acid_mutation, Not assayed or wild type, cell growth assay) PMID:23934889; tor2-L1310P (amino_acid_mutation, Not assayed or wild type, cell growth assay) PMID:23934889

Phenotype: normal growth on torin1
A phenotype in which vegetative cell population growth is normal (i.e. indistinguishable from wild type) in a medium containing torin1.
Identifier: FYPO:0002673
Synonyms: normal cell population growth in presence of torin1; normal cell population growth on torin1; normal growth on torin 1; normal vegetative cell population growth on torin1
Parent terms: is a normal vegetative cell population growth
